GO term: intestinal type L enteroendocrine cell differentiation
Species: Bos taurus
Database: Gene Ontology annotations
Description: The process in which relatively unspecialized cells acquire specialized structural and/or functional features of an intestinal type L enteroendocrine cell. Intestinal type L enteroendocrine cells are found in ileum and large intestine and secrete glucagon-like peptides.
Identifier: GO:7770023
Parent terms: is a enteroendocrine cell differentiation; is a intestinal epithelial cell differentiation
Aspect: biological process
Evidence codes: IEA electronic annotation

Genes annotated directly (1):
- ARX (aristaless related homeobox): involved in, IEA
